Disease: hypotrichosis 5
Species: Danio rerio
Database: Alliance of Genome Resources disease annotations
Description: A hypotrichosis that has material basis in a mutation on chromosome 1p21.1-q21.3.
Identifier: DOID:0110702
Synonyms: EPS8L3-RELATED CONDITION; HYPT5; Marie Unna hereditary hypotrichosis 2; MUHH2
Parent terms: is a autosomal dominant disease; is a hypotrichosis
Evidence codes: IEA electronic annotation

Associated genes (2):
- eps8l3a (EPS8 signaling adaptor L3a): implicated via orthology, IEA based on EPS8L3 (Hsa)
- eps8l3b (EPS8 signaling adaptor L3b): implicated via orthology, IEA based on EPS8L3 (Hsa)
